# amino-acid betaine transmembrane transporter activity

Organism: Bos taurus
Source: Gene Ontology annotations
Aspect: molecular function
Evidence codes: IEA electronic annotation

Enables the transfer of betaine from one side of a membrane to the other. Betaine is the N-trimethyl derivative of an amino acid.

Genes annotated directly (2):
- SLC22A4 (solute carrier family 22 member 4): enables, IEA
- SLC22A15 (solute carrier family 22 member 15): enables, IEA

Identifier: GO:0015199
Synonyms: betaine transmembrane transporter activity
Parent terms: is a quaternary ammonium group transmembrane transporter activity; is a modified amino acid transmembrane transporter activity
